Organism: Homo sapiens
Source: Human Phenotype Ontology gene annotations

Genes with this phenotype in their diseases (2):
- C1S (complement C1s): complement component C1s deficiency (OMIM:613783)
- LMNA (lamin A/C): Familial partial lipodystrophy, Dunnigan type (ORPHA:2348, occasional)

Further genes annotated to more specific terms (62):
C1QA, CD46, SERPING1, CFD, THBD, MASP2, SLC7A7, IGHG1, CR2, STAT4, DNASE1, PRKCD, SPINK5, C5, TLR7, C8A, PACS1, C7, TNIP1, HLA-DRB1, C1QC, JAZF1, CFP, C9, UBE2L3,
CFB, TREX1, IRF5, ITGAM, C8B, FCGR2B, TNFSF4, DGKE, C3, IRAK1, SAT1, PDCD1, PLCG1, BANK1, CFI, CFHR1, C1QB, CFHR3, FCGR3B, PTPN22, CTLA4, IL10, C4B, DNASE1L3, LMNB2,
C4A, MECP2, KIAA0319L, SPP1, C6, ETS1, CFH, GALK1, TNFAIP3, PLD4, BLK, PXK

Phenotype: Abnormality of complement system
An abnormality of the complement system.
Identifier: HP:0005339
Parent terms: is a Abnormality of humoral immunity
Child terms with annotated genes: Reduced circulating complement concentration (61); Abnormality of the alternative complement pathway (2); Abnormal total hemolytic complement activity (5); Decreased circulating C1-esterase inhibitor concentration (1)
